GO term: protein kinase binding
Species: Nakaseomyces glabratus CBS 138
Database: Gene Ontology annotations
Description: Binding to a protein kinase, any enzyme that catalyzes the transfer of a phosphate group, usually from ATP, to a protein substrate.
Identifier: GO:0019901
Parent terms: is a kinase binding
Child terms with annotated genes: protein histidine kinase binding (1)
Aspect: molecular function
Evidence codes: IEA electronic annotation

Genes annotated directly: enables, IEA (10):
CAGL0E00913g, CAGL0E02233g, CAGL0E05918g, CAGL0H08998g, CAGL0I07051g, CAGL0J06336g, CAGL0J09328g, CAGL0J10846g, CAGL0M12342g, PHO80

Further genes annotated to more specific terms (1):
- YPD1 (Ypd1p)
